Factor: STAT1 (signal transducer and activator of transcription 1) (part 8 of 9)
Species: Homo sapiens
Database: GTRD 20.06
Method: at least one ChIP-seq meta-cluster of the factor in the promoter, -1000 to +100 bp from the transcription start site

Bound genes, continued:
DCTN3, CEND1, PSMC3, MIR30A, PRELID3B, CALML4, CCDC120, CUL5, TMEM91, LINC00383, AC091152.2, TNC, PRPF39-DT, ENSG00000271918, RNU6-886P, SLC46A1, ENSG00000228432, ENSG00000250061, SERPINA13P, CYP4F8, EIF2AK3, KIF3C, RWDD3-DT, ESF1, COX7C,
SPATA32, EMSY-DT, PIGA, PRKY, SNORD38B, GCNT1P3, ENSG00000271938, TRIM13, BCRP3, SLC1A4, IFNAR1, ENSG00000239332, AVPR1A, NFYC, PLK3, WARS2-AS1, MIR4301, ENSG00000260404, DRC1, CFAP221, TONSL, FZD4-DT, TPPP, ATP2B4, C7,
MIR4643, NIPAL1, XPOTP1, ENSG00000261884, Y_RNA, GPR18, LCLAT1, LINC02223, KCTD20, TUBA1B, ADISSP, HPSE2, MIR587, ANXA4, ANKRD13B, PTGS1, NQO1, TUSC3, RNU6-874P, NUP188, ZMYND11, POGK, ENSG00000247570, SHMT1, TTC38,
ACTR1A, TICRR, CCDC116, LRRC32-AS1, ERLIN2, ENSG00000251161, MIR4522, TRIM72, ARMC10, AMHR2, ENSG00000227625, TBL1X, ENSG00000235534, ADK, LILRA2, SNORD36B, SIGLEC17P, RNU4-40P, TIMM17B, LINC02002, ZNF621, SIGLEC7, RPS2P19, COMMD3-BMI1, SDCBP,
ENSG00000254500, MTRF1, PKNOX1, ENSG00000261645, GXYLT1, KCNU1, FAM181A, ENSG00000261514, RN7SL801P, ENSG00000213189, RHOA, RNU6-450P, CCDC6, PRSS21, CDC45, AC007601.2, UFC1, ENSG00000279369, RPL11, ENSG00000229385, GART, RANBP3L, KRT77, SEC62, LOC105374971,
CDH23, OCEL1, MIGA1, DCTN5, AL138895.1, RASL11A, TCF7L2, SPMIP1, SKIC8, UBC, MIR3155A, PREP, AC005224.1, ATP10B, CLCN6, ZBTB6, ELF1, ZMYM2, ACOT8, DUX4L18, AL020997.2, AC048341.2, CCR9, ENSG00000282381, ANKRD55-AS1,
FBXL19, OR10AF1P, ENSG00000279086, NRG3, TROAP, ABHD16A, SACK1E, EFR3B, CEP89, ZKSCAN1, CISD2, XKR7, SLCO5A1-AS1, ZNF888, ZNF37BP, ENSG00000237747, DEPTOR, TBK1, ENSG00000261606, HSD17B7P2, PPP1R13L, ZNF823, LINC03033, ETF1, LINC01426,
ASTILCS, ENSG00000249262, ENSG00000259826, RBM19, HAP1, CASP3, RNF224, CITED1, AP003486.1, RNF182, PAPSS1, HCG11, IL12A-AS1, ERMP1, AC104151.1, TTC9C, RNU6-992P, ASRGL1, NEK11, AC112220.2, STPG2, SSH2, FUBP1, SLC25A5P5, RNU6-1,
ENSG00000269961, VEGFB, LOC105371789, S1PR2, TG, BFAR, HOXB9, AC009102.1, EAF2, LSM11, OTUD4, H4C4, LOC646012, AGPS, COQ5, SPATA6, SNORD58B, GNB5, RNA5SP456, MED1, MYC, ZNF626, AC020934.2, MYH16, STK32A,
WDR86, MIR7973-1, JAKMIP1, MIR3116-2, ZNF575, COL9A3, DTX4, PAK2, KCNAB2, CXCR5, DNTTIP2, RPL36AP49, MOV10, NSUN2, ENSG00000250698, SLC19A2, ENSG00000261778, ZBTB5, ENSG00000251099, GAMT, SIGLEC11, OSBPL6, ANKRD22, TRMT61A, KLF4,
HSPE1, NT5C2, CEBPZ, ENSG00000227160, PADI1, RASA2, NDUFB1P2, CTNNA1-AS1, ENSG00000237590, C20orf144, MRPS15, ENSG00000233464, CHRM1, GET1, TTBK1, DGKI, OSER1-DT, ZCCHC10, TSC22D1, PF4, SURF1, RNU1-32P, ZNF112, C5orf34, RNF11,
RAET1G, RNU1-94P, AC096642.1, ENSG00000250129, AC004825.2, VPS18, RNU6-952P, ENSG00000237170, ENSG00000223485, LOC124903372, TCTN2, ENSG00000272714, SVBP, ENSG00000283108, ENSG00000219757, Z98749.1, FRA10AC1, LOC100128362, WBP2NL, ENSG00000258704, TRIR, ENSG00000253603, SV2B, MAMDC2-AS1, GP2,
LAMA4, RN7SL483P, SH2D1B, ZNF525, AC005162.2, LINC01252, VAV2, ENSG00000166848, LZTFL1, COMMD5, SNORD46, DEPDC4, MEMO1P4, INPP4A, CDADC1, ENSG00000243705, POLD4, FRMD5, TNS3, GTF3C6, MEIS2, ADCY7, ZSCAN30, FTCDNL1, ZNF385D-AS1,
ZNF322, IWS1, MRPL53, WASHC5, ABCA6, EMCN, MRGPRX2, PGLYRP2, BAHCC1, PDE4B, INTS11, CDK8, NCOR2, S100A16, METTL2B, BX649601.1, PIP4P2, ENSG00000234353, DLD, AHR, ENSG00000279757, AC013799.1, LINC02042, HSD3B7, LOC124900256,
CD69, AP003469.3, GTSF1, LINC02324, NUP62, SLC13A3, ECI1, SNORD89, BMS1P1, SPATA7, NMD3, TWF1, MIR6809, SNHG21, STIM2, ENSG00000236876, PLK1, ENSG00000225720, HLA-F, ENSG00000265118, FGD2, ENSG00000279344, NSUN4, ENSG00000279821, GCA,
TOM1, RPUSD4, SHLD1, ADAMTS17, FSHB, MPO, CORO2B, CMPK2, SDC4, TNKS2, RPS10P21, SLC26A2, GANC, PNPLA6, ENSG00000283196, CPNE7, MGAT4A, RHPN1-AS1, LTF, CPNE9, ENSG00000259347, TRIP13, TFDP2, ENSG00000241035, SLC25A16,
ADM2, ELP2, SLC60A2-DT, IRF4, KANK4, TBC1D31, KCTD21, SIKE1, BUB1B, ZNF155, ENSG00000277188, RPL21P109, CKS2, IL1A, LOC100420944, ENSG00000280135, LRFN3, ENSG00000263884, ENSG00000256377, LOC105376060, DNAH7, SRRM3, PHKG2, PPAN, SLC38A2-AS1,
BPESC1, LOC101926948, ENSG00000236200, CARM1, AL138966.2, LL0XNC01-250H12.3, ENSG00000253483, HNRNPR, ATP13A2, LINC02112, ENSG00000279444, SCRN1, ENSG00000251455, ZYX, UQCRH, AC087301.1, EHD4, CNTN3, RNU1-108P, KIF13A, HGS, LIN7B, SEMA3F, RELB, TTLL11,
UGT1A1, RMI2, TSC22D1-AS1, CLPB, UBE2J1, CLEC4C, CRYZL1, TMEM184C, ENSG00000271853, LINC03100, AP001063.1, MRPS18C, ATF7-NPFF, LRRC8C, LINC01315, C12orf43, WBP4, ENSG00000228393, DRC8, MUC19, MIR4503, TLCD3B, ENSG00000227838, ENSG00000279837, BBS10,
COPA, IQUB, ENSG00000204053, KDELR1, FLNB, TM9SF3, RPL36AL, TPBG, ZNF766, TRIM62, ZNF362, LINC01779, ENSG00000268870, ENSG00000271849, KLF16, AL451042.1, ENSG00000259725, PIP4K2A, RN7SL36P, ENSG00000239924, LBX2, ZNF99, ZNF74, RAB32, RPSAP65,
WDR86-AS1, SCPEP1, ENSG00000226067, GTF3C5, SEC24D, RLF, LINC00964, ENSG00000242337, OGFOD3, ERCC6L2-AS1, ITPKB-IT1, ENSG00000178636, MTHFD2P1, MIR1238, HEATR3, POU4F1, AC246787.2, ENSG00000273270, PRKAG1, ARHGAP24, EID2B, PAN3, BTN3A1, BEST3, DUSP23,
LNCMB1, LRRC3-DT, NFKBIB, SFTA2, PTCH2, UBXN2A, ENSG00000264350, C10orf55, LOC124902567, PMEL, KDM4A, SUCLG1, PCDHGB7, NADK, ENSG00000232496, ZNF229, PPP1R13B-DT, MLF1-DT, BLTP3B, HHLA2, CTNNB1, TCP11, ENSG00000214581, PROSER2-AS1, ENSG00000260281,
ATP6V1F, ZNF98, SNAPIN, ZDHHC22, GSTM1, LINC03022, ENSG00000145979, CCDC71, ENSG00000264148, AC064805.1, CCDC124, ZNF512, RPS15AP25, HCG25, PES1, ENSG00000279472, TIGD6, ENSG00000270435, AL135818.1, GRB2, SIGLEC16, AL157392.3, DIPK1B, TMPPE, MKLN1-AS,
OSGIN2, TREM1, BCL7C, U2SURP, KCNH6, GPR61, SPINK13, NEXN, BCL2L13, GNRHR2, SPPL2B, ACE3P, RNU6-323P, PRR15, RHOU, MAP3K4, ACKR2, LRIG1, TNS4, ABHD17A, ENSG00000249898, ENSG00000257052, ENSG00000226790, RPL30P12, GAR1,
ST8SIA5-DT, PTPRE, FGFRL1, MS4A8, MPP1, SLC71A1, AL583805.2, KRT18P65, ZC3HAV1L, EIF4EBP3, MIMS2, ADARB2, LOC100420057, NGDN, RN7SL169P, IP6K2, AC106732.1, H4C5, LZTS2, STEEP1, LANCL2, TMEM178B, RTL8C, ENSG00000188850, TRIM14,
KANK2, CDK5, ENSG00000270084, RPL41, ENSG00000237947, MAOA, CLPX, ENSG00000230953, SLC27A4, ACOT13, AC138466.3, ABHD6, RNU6-880P, L3MBTL1, ST6GALNAC6, CCNT2, SBK1, USP10, SUGCT-AS1, CHMP1A, ATG4A, ENSG00000281133, ENSG00000259098, ENSG00000234761, CORO2A,
LRP1, HEYL, OVAAL, ENSG00000281100, MAP1LC3C, YKT6, CD109-AS1, ENSG00000279539, AL512506.1, LOC105370670, SAP18, ENSG00000258215, FAM227A, CRACDL, FHL1P1, CAB39, AC013451.2, SLC15A3, GH2, AC245014.3, SLC9A3-OT1, LINC00486, DTX3, FAM3D, USP4,
LOC101929538, ENSG00000245322, RRP8, MIR4776-1, DNAAF10, AL645465.1, VPS4A, EMB, ENSG00000259050, ENSG00000267852, INTS6-AS1, SDCCAG8, LOC100421173, KLF2, PRKD3, KLK9, UGGT1, FCGR1A, ENSG00000237118, PLIN2, NIPSNAP3B, AC093911.1, ADGRF4, CIZ1, TSEN54,
LDLRAD4, PLCG1, FUS, AC012363.1, RNU6-1149P, MIRLET7IHG, ZNF878, ENSG00000279363, MRPL50, ELOA2, RNU5E-6P, NINL, ENSG00000215414, LINC02643, NMRAL1, LINC01115, AC007785.1, TTL, CCDC62, KCNMB1, DTNA, CDK5RAP1, EPN2-AS1, CCDC28A, IPO8,
MMGT1, CCAR1, WDR31, GPR146, FAM177B, LOC401442, IGHVII-44-2, PACS2, PASK, ENSG00000281825, CSHL1, ENSG00000253866, LINC00871, SH3BGR, CBARP, AC036222.1, AL121944.1, TNFRSF1B, NEFL, DHRS1, LINC01013, CASP8, COX4I1, ZHX1, MTA1-DT,
ENSG00000263453, TF, AL137078.1, SLC38A7, ADA2, AL359915.1, TIMMDC1, MIR1226, SOX15, AP003068.3, APOE, WDR17, WIPF2, HOXA7, RNF227, ZFAS1, RNU6-954P, DNAJB1, KLHDC1, MALT1, ENSG00000261666, ENSG00000227482, MIR4803, MAN2A2, MIR4748,
TAF1A-AS1, ENSG00000227243, ENSG00000255872, ENSG00000282968, ENSG00000218698, CHID1, ATP6V0A1, CHM, HMSD, RDH5, CYP4F26P, LCN15, AC022098.4, ENSG00000063587, SOCS5, LINC02728, LRRC77P, ENSG00000232355, ENSG00000226005, EPB41L3, DVL1, RBM25, RGS13, TMEM131L, DYNC1LI1,
LOC124900564, ENSG00000205266, RBM38, CXCL3, LINC02361, ENSG00000256851, ENSG00000275527, ENSG00000250011, ENSG00000236848, Z99916.1, BATF, LINC02251, ENDOD1, ATM, ENSG00000270188, TTC9-DT, LINC02506, RTN1, LOC105369728, HRH2, ENSG00000254687, RPL31P46, L3MBTL4, AMD1, WRAP53,
PRKDC, ENSG00000237073, SLC52A3, UTS2B, NFATC4, ANKRD42-DT, ENSG00000270917, RPL17P5, ENSG00000254010, ZNF146, ADAM23, FKBP10, TRPM8, TSHZ1, AC120042.1, ENSG00000169084, MIR3147HG, APOBEC3A, ENSG00000225745, TIMM23B, FBXW4, CSF1, RBMS3, SDHAF1, OTULINL,
ENSG00000253798, ARL8B, ECT2L, MYRFL, TRDD3, ENSG00000185834, SPEF1, MRPS18A, RPS25P3, AL355803.1, ENSG00000233720, ENSG00000251254, AMY2B, SNORA10, TBC1D30, ENSG00000225979, AP006623.1, CALM3, NUDT6, GPR3, ENSG00000243193, MIR3163, CAPN7, GOT1L1, DDX49,
TRIM6-TRIM34, TBC1D9, RNF24, ENSG00000214125, RN7SL838P, ENSG00000256407, ENSG00000276586, RAD51, ZNF254, ASAP3, SPOUT1, ENSG00000267280, PGAM5, RPL34P6, RIOX2, RPL17P16, HSPA8P8, KREMEN1, RN7SL499P, TBL2, LIN7A, ENSG00000267278, CYB5R2, CHD3, PRCC,
XPO7, AC062039.1, GABPB1, TMEM14A, HYCC2, ENSG00000250258, MIGA2, FLJ38576, CD48, NSG1, CYP4F22, MIR6745, QPCT, SORCS3-AS1, GBE1, RWDD2A, TTC24, AC002511.2, GMPS, NRSN1, MIR23A, SLC24A1, SMCP, GPR75-ASB3, CDC42EP5,
NPR1, DYRK3-AS1, BTBD17, LOC105376892, CCDC22, ENSG00000236612, ENSG00000215002, SNRPF-DT, LINC03093, AC084018.1, AP4S1, BMPR2, ELAVL2, ENSG00000281676, HTR1D, NME2, LIN7C, OR11A1, UBE2G2, SNRPD2, H3P9, MIR6759, TIAM2, CTBS, CHCHD2P1,
ENSG00000249522, IRF8, CATIP, SHC1, HSPH1, GPC5, LDLRAP1, FGD5-AS1, FKBP4P6, LRRC8D, EXOSC8, GATA4, AP001021.3, CRYZ, RGS7, SPRR1B, AP001208.1, SAPCD1, CATSPER2P1, DDIT4-AS1, AL691426.1, LIN9, LINC01144, RASEF, GAPT,
FXYD1, AL118522.1, AC090607.5, NSUN7, ORC6, AC004944.1, TUBB3, TBC1D14, AC010185.1, SLC10A3, ENSG00000269968, RAB3IP-DT, ATP10A, CBFA2T3, MYD88, SRP14P4, ASTE1, BRD4, DAP-DT, MSX1, MT4, HMGB1P19, ENPP4, ENSG00000224063, ENSG00000280150,
FDXR, CCDC167, SNORA78, LOC124905119, SCN1B, PLEKHG1, GFAP, MIEN1, TRMT44, LAT, TIMM23, AP001062.2, CAP1, SUGT1-DT, ZNF426-DT, CASC17, ENSG00000279619, RCC1, TMEM18-DT, LOC105372738, TAFAZZIN, ENSG00000249650, SUMO1, RAB11FIP4, SNORD82,
ENSG00000283356, AL391095.3, RILPL1, BANF1, AC012464.3, PSMG4, ENSG00000268581, LONP1, MIR3945HG, C1orf35, RNF20, OR5T3, AC245100.1, ZNF536, AC080013.5, C4orf46, SDHC, ARRB1, ENSG00000214559, ZNF844, HPS1, MICAL2, ZSCAN2, RPS26P4, AC007513.1,
ENSG00000277072, ENSG00000275944, UBR3, ANKRD65, PHAX, MUSTN1, MAPK9, PRKCH, NIBAN3, MDH1, HAUS3, ENSG00000233396, IL12A, DAB2, AC093459.1, AC015660.3, ENSG00000280440, LINC02453, CHAC1, PEAK1, LENG9, RABL3, TRIQK, ENSG00000265008, KATNBL1,
FOXS1, ENSG00000215184, ENSG00000276673, ENSG00000237263, ENSG00000234717, AC022706.1, KIAA2013, ESD, ENSG00000178081, AC020978.5, TACC2, ENSG00000232409, CA7, BPGM, H2AC16, EPHB1, S1PR4, AL590483.2, CASP6, RNF139-DT, PSMD13, TAF1A, FBXL14, RPS4XP16, MASTL,
DDAH2, NCKAP5-AS2, Telomerase-vert, AC005692.1, S100A14, ENSG00000255452, OTUD7A, SCAMP1-AS1, TSNAX-DT, AC016700.3, AC010307.3, TMED4, SNAP23, AC084030.1, ENSG00000217801, DHX57, DNAJC30, JARID2-AS1, ABRACL, FXYD7, NSUN5, ENSG00000260057, PINK1, AC021594.2, COPS2,
CD163, UBE2M, QRSL1P2, RPS4X, S100Z, SRBD1, AC060234.3, DNAJC19, AL078599.2, ENSG00000218428, ARHGEF7, LINC00667, DSCR10, PHKB, RAB11B-AS1, TGFB1I1, FCRL3, PSMB8-AS1, KRT18P50, MT-CO3, RASGRP4, AC109597.2, LOC100420298, ANKMY2, DLG1-AS1,
GTF2IP12, POLDIP3, DOCK4, ZPR1, AL359233.1, ENSG00000241438, HYAL2, DOCK6, SPATC1L, ANO3, CNN3, CDC42SE1, ETFDH, SHF, NTF3, ENSG00000282682, CLDN18, RTKN, ENSG00000228506, POLR1H, ETFRF1, LINC03143, CHCHD4, ILDR2, ISY1-RAB43,
HCG20, TP53I3, ENSG00000282897, AC073842.2, STOX2, UFD1-AS1, Z82214.1, TNFSF14, RPS19, ENSG00000283142, MED7, PPIL3, AC011477.2, MIR2113HG, ILF2, OSBPL10-AS1, ENSG00000270299, ABCC5-AS1, MTA3, CACNG7, KCNK9, ENSG00000275942, ENSG00000223813, LINC01790, TMEM51-AS1,
MMP10, TMEM68, AL672277.1, CMBL, TSNAXIP1, AC004156.1, MS4A15, SNORA16A, CEACAM21, CCDC59, NSA2, AC097639.1, TANC2, MIR4530, CREB5, SINHCAF, PAFAH1B1, DNAAF9, TRPC4, PPP1R2B, ZNF778, NCF4, ENSG00000279602, MARK2P7, MAFA,
RPS6KL1, ZBTB1, CLASP1, DHRS7B, ADPRH, RELL2, RNU6-66P, MAF, SLC8A3, TMEM59L, ENSG00000238246, PRMT9, MCM8-AS1, KCNQ2, PAG1, AQP8, CPEB3, ENSG00000267778, PKN3, PCBP1, SEMA3E, HYAL3, HDIP1, KHK, MS4A3,
NEDD8, ZNF503-AS2, LRRC15, COXFA4, ENSG00000244300, RN7SL800P, AL591770.1, KCNA2, PRAC2, SLCO2A1, AC021678.2, ACCSL, SNORA6, VAMP1, ZNF440, MYCNUT, LOC105375743, CFAP144, AL356489.1, TTC28-AS1, AC004908.3, TRAF7, PKD1L1, MARVELD3, RPS16P3,
SVIP, PACSIN2, ENSG00000234658, H3P41, AP001107.5, CGB1, PPM1D, DMKN, CORT, COL14A1, THRSP, SLC2A5, RNVU1-26, AOC1, ENSG00000275646, AC010913.1, AL024497.1, SOX9-AS1, GDF11, ENSG00000227205, ALKBH4, GLIPR1L1, LOC124904535, MEI1, PCDH9,
TCEA1, AL137802.2, CDR2L, ACOT9, RAB44, TRIM7, CAMK4, ALG3, FKBP2, AL157688.1, IGSF6, PKD2, GET3, SH2B1, AC124290.2, LRSAM1, MIS18BP1, SLC6A8, ENSG00000281348, RPL31P59, MAP2K2, SNORA21, METTL13, ENSG00000213014, ENSG00000176510,
RASAL2-AS1, RAMP2, DOK4, ZFPL1, ZNF747, ENSG00000228593, AGXT, HNRNPL, AC026347.1, ENSG00000226964, POP5, MHENCR, ZNF341, OSBPL8, NMNAT2, GOLGA3, NMRK1, ENSG00000252190, RXFP1, AC079305.1, OR4K6P, ENSG00000268173, CDC37L1-DT, DAPK3, RGMA,
NAP1L1, NRP2, BAIAP2L1, CEP19, MMRN1, ENSG00000120341, ENSG00000233836, BCHE, TMEM203, CREM, AC103740.2, ENSG00000223398, ENSG00000233216, CCDC77, CYSLTR1, FGFR4, ENSG00000267433, LINC00618, IGSF11, GSPT1, ZNHIT1, MIR130AHG, AC051619.6, MPZL2, ENSG00000257800,
FLNC-AS1, INHBA, RNU6-800P, BHLHE40-AS1, ENSG00000225625, EDEM1, AC021188.1, SAE1, ARL2-SNX15, ACOXL, STAT6, GHRHR, HEPH, APIP, ANKRD20A11P, CALM1, ENSG00000279565, PGAM1, VEPH1, SLC22A17, ANO10, PHC1, ENSG00000273046, TRPC4AP, ENSG00000272273,
ENSG00000278863, RRP1B, LOC441239, ATP6V0E1, LMNA, DLX6, ENSG00000243930, PCDHA2, CPT1B, ADAM19, ELOVL2-AS1, GBX1, LHX1-DT, RPS17P13, CENPA, LINC02823, SUZ12, FLJ46284, AL356311.1, LRRN4, C5orf46, ENSG00000271099, TECR, IL20RA, ABCF2,
ENSG00000231822, DSG2, ENSG00000227073, TRPC6, MIR5696, THOP1, ENSG00000260104, ITFG2-AS1, ENSG00000235386, LINC00968, PRSS23, PCDHA1, FBXO7, AC009118.3, ENSG00000257252, RBM33-DT, ENSG00000258743, ENSG00000224301, LINC02294, ALDH1A2, FHOD1, ETS2, ADAM8, USP3, ACOX1,
PRSS1, ABHD3, RNPC3-DT, RPS19P6, DHX32, RNU6-882P, ATF6-DT, CCDC117, ENSG00000279695, ENSG00000283563, SMIM10L2A, MIR374B, FOLR1, HIPK1, LINC02511, SRCAP-AS1, ENSG00000282870, RPL30P16, MAPK8, H4C3, LINC01470, ARPP19, UNG, CLEC11A, GIRGL,
SLC25A5-AS1, AP001610.3, MIR6089, NPHS1, ENSG00000226804, RN7SL784P, AL603832.1, TIPE2, PDK2, ENSG00000279532, ENSG00000228446, SULT1B1, SLC16A6, AL049796.1, RAET1M, KIF15, PTPN1, SLC25A29, ENSG00000258457, LINC02983, EZR-AS1, ENSG00000232296, KLF8, ENSG00000253204, SLC22A7,
LOC101928450, DGKD, AKAP5, LRRC37A16P, PTGR3, ATP11B, RN7SKP85, RAB43, AC106028.2, FGGY, LINC02615, SNORD33, LOC105370921, ACSS1, PAK1, PLEKHA4, TMEM176B, SIRPA, ENSG00000278215, ENSG00000272554, HPS5, ENSG00000250362, ENSG00000233766, MTCO2P33, ENSG00000235303,
PMS2P3, MIR4794, MEA1, GNA15, AMMECR1L, ENSG00000260005, LAMA3, ENSG00000258529, AC007881.2, PUM2, ENSG00000268133, ENSG00000258881, ENSG00000218180, RNF113A, SCAF11, ENSG00000283201, ENSG00000257155, RPSAP62, ENSG00000279212, OR52P2P, XIST, SLAMF8, ZMAT1, GON4L, MYH9-DT,
ERF, BEX4, CPNE2, DHX8, DDX10P2, ADCY1, SMC3, BTF3, MIR4536-1, ENSG00000235656, KPLCE, TARID, ENSG00000267203, FAM87A, KCNT2, CDV3, ENSG00000250115, TMC6, KDM3B, FSD1, CREBRF, FCRL4, ENSG00000213073, ENSG00000260608, CT66,
PTPN21, ENSG00000259316, SS18L1, ANKRD17-DT, PPIG, EPM2A-DT, ENSG00000269352, MRAP-AS1, CNN2, C16orf95, HNRNPA3P16, AKT1, YY1AP1, ENSG00000230402, FBXO46, ADSS1, LIFR, APEX2, RASGRP2, ZNF436-AS1, YTHDC2, RPS20P6, RABEP2, MIR4268, KIAA0825,
ITM2A, HIGD1A, ENSG00000234556, BCAP29, MFN2, PTPRJ, SOSTDC1, FBN3, NYAP2, TRAJ12, Z93241.1, ENSG00000256514, ENSG00000279265, ENSG00000253413, ENSG00000280070, TBCC, DTX1, SEPTIN2P1, AL160313.1, EFCAB12, ENSG00000254454, SLC25A39, RAP1GDS1, HDAC9, IRAG2,
KLHL36, CX3CL1, SRPK3, ENSG00000278939, ENSG00000241473, ENSG00000254678, LINC01689, KLHL29, FSIP2, GPR39, KIAA1614-AS1, PRR12, ABCC10, AC023813.3, AC020658.2, STAMBPL1, ENSG00000254854, RFC3, OR10P1, AGA-DT, ENSG00000228782, THAP7-AS1, CISD3, AC009971.1, LYPLA1,
ENSG00000274922, MIR34B, UGCG, AL357054.4, C11orf58, PATZ1, ENSG00000254760, AC007952.4, ENSG00000260664, ENSG00000228274, ENSG00000225742, LOC105371335, TTC4, CALB2, MIR4777, PPP1R35-AS1, UBLCP1, LSM4, TP73, DANT2, FNDC10, PALD1, UBXN7, P2RX7, UBN1,
ENSG00000238266, RUBCN, ENSG00000248977, POLR1F, STRIP2, GPR63, ARPC2, FTH1, AC022034.4, LOC100505774, FAM86FP, CLDN20, RNU7-95P, CASD1, SNORD60, MYBPC1, ENSG00000259874, SYT16, SNORD19, SRXN1, ENSG00000283528, OSGEP, PNPO, NR2F2, AIFM2,
LINC00355, GABRA2, TFB2M, ZNF792, ENSG00000224418, SLC38A9, ABHD14A-ACY1, ATXN1L, EEF1GP7, ZFP3-DT, ENSG00000242255, FLOT2, ZBTB37, TMC4, IL23A, TSGA10IP, POLB, PIGK, RNF220, EVA1B, MIR4753, MIR6086, GLYCTK, SEMA6A, OR4M1,
DSTYK, ENSG00000259984, TMEM175, Z97198.1, PRKACG, HINT3, ENSG00000274817, PNKP, LOC124900366, SNHG12, DNM3, PRDM4, PRRX2, PIK3CA-DT, HOOK3, ENSG00000229742, KRT35, LOC101927018, LINC03107, PSD4, ENSG00000228044, CNOT9, FZD1, NET1, AC007278.1,
ZNF17, HOMEZ, ENGASE, ENSG00000228681, MYH15, AC006026.3, RPH3A, CDKN1A, CHFR, STAP2, AC009118.2, TNFRSF25, AMZ2, SLC26A4, AC073896.4, NRSN2-AS1, OTULIN-DT, AL357033.3, IL31RA, ENSG00000230641, LOC124900219, TUT1, MTNR1B, CCDC12, OR8K5,
KRT18P15, AMZ2P1, ENSG00000238151, EEF2KMT, AC004231.3, ASPM, DHX33, SARNP, AP001363.2, ZFP14, SNX14, ENSG00000275406, HILPDA, AC006116.9, AL121672.3, DISC1, ENSG00000231441, HES6, CYP4V2, ACER3, INO80, C4orf33, HNRNPU, ARID4B, ENSG00000238066,
LOC124900269, AC106739.1, AL162385.2, FAM13A, PKD1P6, MYLK, TRABD2B, CEROX1, PAQR9-AS1, DSCR4, RBM5, ENSG00000229228, THAP8, SMARCD2, DIO1, AC007652.1, CCDC15, MIR4479, DISP3, RPL10, LINC02981, RNGTTP1, ENSG00000248978, SRRM1, ENSG00000262001,
LCE1B, ENSG00000179342, ATP1A1, CARHSP1-DT, ABCA1, PJVK, FN1, MIR579, CFB, LOC102723324, SRPX2, ADRA1A, SLC29A2, NR3C1, FAM13B, AC007496.2, DDX39A, HIST1H3C, SPRR2A, NDUFB8, CCNYL1, CDS2, ACTN2, ENSG00000279140, HSD17B12,
RAB40C, HLTF, LINC02372, IQCF2, LIN52, FAAP24, CRYGC, ZNF705A, MPIG6B, TMEM272, WDR38, ENSG00000254244, PAFAH1B2, AC025627.1, PSMC2, ENSG00000273586, USP2-AS1, SMARCD3, FCRLB, RPL17P41, KRTAP5-AS1, ENSG00000213204, ENSG00000213126, RPL5P1, ENSG00000279346,
MTUS2, SAPCD2, PSMG3-AS1, PPIAP68, AL645939.4, AC100801.1, SAP30, LSM8, LINC02613, STX2, B3GALT9, EP300, ENSG00000229652, GYG2, AC106900.1, EIF4A2, ENSG00000257894, NRG1, DDAH1, KCNH7, ENSG00000228288, ENSG00000261431, KLC4, AC105265.4, FUT6,
RNU6-1029P, USP6NL-AS1, SOX11, UTP4, ISM2, BICD2, RAD21P1, LSM2, ACP1, AC010894.3, SYNE1-AS1, UQCR10, EPDR1, PGD, PTTG2, NCOA6, CHIT1, AC016027.1, SACK1G, E2F4, ENSG00000259844, CTNS, PUM1, AC083836.1, ENSG00000255299,
CYP3A5, GLRA2, PSMA8, ENSG00000259003, ALKBH1, LENG1, NCAPD3, SVIL, AL445237.1, LINC03123, FAM241A, AC010654.1, SASS6, RNU6-1158P, ADCK1, AC092611.3, TLE3, MIR4731, GPSM2, CIP2A, TSPAN5, ZFP36L1, RN7SKP92, ENSG00000264772, ZBTB44-DT,
BHLHE41, CHD2, MIR194-2HG, AL354919.2, SLC6A20, LOC105371083, ENDOV, ZC3H12D, CD24, AC020559.1, STOML2, CHPT1, COX20, NDUFAF6, H1-4, H3C11, LAMC2, ENSG00000177822, RCC2P4, C1orf122, SWT1, AC098850.2, ZCCHC14, SERINC1, PKN2,
AC092117.1, GNAT1, ENSG00000260000, NPM1P36, PCP4, AL136376.1, ENSG00000259099, NGRN, NPAP1, UBASH3B, ENSG00000249312, SEC13, PCDH9-AS1, LOC124903670, VPS52, LORICRIN, BBS5, ENSG00000257488, LINC02249, SPATA24, MIR4422HG, NAGPA-AS1, ENSG00000281760, ENSG00000197099, TIMM8A,
RNA5SP510, PHACTR1, ENSG00000229862, MDM2, TLCD2, IGHD3-10, ENSG00000250103, RNU6ATAC6P, RNU6-919P, BRI3BP, CSF3, ENSG00000234569, MCM3AP, ENSG00000283245, APPL1, MAPK13, LGR4, ENSG00000255725, HSPB8-AS1, SUGT1, IER2, TTC41P, EEFSEC, AC044849.1, CACNA1B,
MATCAP2, GHDC, PRAC1, SASH1, TSPAN14, AC104836.1, ENSG00000279543, SAMHD1, ZNF266, C2orf15, ENSG00000227776, AC008738.2, LAMP2, ALG10, ENSG00000214759, ENSG00000224669, HEY1, FST, RPS2P15, MID1IP1, LOC105372132, USF2, ZBTB22, ARHGAP27, AL031848.2,
LRRC56, ETV5, ABHD17C, ENSG00000280022, ENSG00000275839, FRMD6, IGLV6-57, RNF121, RPRD1B, ENSG00000223768, BCL7B, SCARNA21B, PPP1R3D, TRPC1, ENSG00000254914, AC092590.1, PRPF4, RN7SL372P, AL596244.1, SDHAF2, PITPNA-AS1, S100A3, LOC100506405, ENSG00000283224, COA1,
PRKD2, RPLP2P4, CNGA1, ENSG00000270335, MIR4258, GPR52, ENSG00000272523, ENSG00000259106, PIP4K2C, DGAT1, MIR181C, RNA5SP338, ELAVL1, ZNF286A, NUP42, F13B, EGFLAM, BRIX1, AL161756.1, FARS2, RN7SK, DLGAP4-AS1, PRODHLP, OR52E4, AL133520.1,
UBTD1, AC009812.1, MIR518A1, ASPHD1, ARHGEF2-AS2, RNU6-297P, TMPRSS11A, INAVA, LINC01359, ZBED11, RELN, TRIM59, VRK1, ENSG00000246627, LOC105379292, AL035701.1, PRKCA, HERPUD1, SNHG8, ANKRD30BL, ENSG00000225422, LINC01348, SCARNA5, ENSG00000225920, BLVRBP1,
LINC00620, ZNF239, AC079610.2, USP30, UBL5, DDX59, CDK11A, GRID1-AS1, SCAT8, ABHD5, RABEP1, DMC1, SERPINB1, CLCN3P1, RSPH14, ENSG00000240063, LILRA6, FMNL1, ARIH2OS, MC4R, FABP5, AC108704.1, MYO15A, PAPPA2, CTBP2P4,
CCDC134, B9D1, ACTL6B, TRBV27, PAXBP1-AS1, SLC25A46, SOX12, RN7SL738P, FBXO24, AC011891.2, RNF214, C11orf97, CTDNEP1, ZNF746, AC004053.1, ST3GAL6, AC012081.1, ALMS1, MIR128-2, RN7SL160P, G2E3P1, ENSG00000220204, CASP7, NSFL1C, ENSG00000217027,
SNRNP200, CAPN12, ARFRP1, CHSY3, FCRL3-AS1, ERCC2, AC116337.3, AC079352.1, KIF3B, NFIB, RNU6-8, CABIN1, ENSG00000259357, ENSG00000250091, LMNB1-DT, AL390728.5, ERI3, TXNRD3, RPL18, ENSG00000237685, BNIP3P25, PATL1-DT, FPGS, CACTIN, PTPRG,
RPL24P5, ECSCR, RP1, ATP5PD, ATP1A3, AF235103.1, GABRP, NUDT16L1, MT-ND2, ENSG00000249372, ARPC1A, DIS3L, ENSG00000236862, KLHL17, PPP1R12C, MAD2L2, AC010976.1, NEMP2, LRPAP1, MT-ND3, LOC100130331, TGFB3, TUBA1A, RSPO1, OR5P4P,
PCBD1, MEF2D, DOCK2, RPL5P14, RNF2, LOC100419318, ENSG00000229155, CORO1B, ALDH3B1, CAPN8, PARS2, SP110, LOC107986208, CCDC13, ENSG00000180867, ENSG00000246575, CLPTM1LP1, ATP2B2, GLCE, RRAGC-DT, GPR180, ENSG00000279874, SLC30A5, LOC124902860, KCNIP4,
IGDCC4, FOXL2NB, DDX56, MORC2, LARP4B, RPL27AP3, NDUFA2, PEBP4, SLC7A6OS, SEC23B, SSRP1, C16orf46, BLMH, MMP9, FIRRM, KAT6B, RN7SKP12, CHST15, IKBKE, PKP2, ZFP64, MARCKS, ENSG00000237864, ZZEF1, STRAP,
ENSG00000271784, LRRC71, AC074050.3, SLC25A30, NKX2-2, SYT7, HAS2-AS1, UBXN1, RNF43, ENSG00000277496, TOMM6, FAM32A, ATP6V1H, USP36, CREB3L4, MT1X, LOC124900257, SNORD115-3, MPHOSPH9, BTG3, DENND1B, MYO1G, C2CD4C, LOC105373757, AC020661.4,
JDP2, ZNF350, AC022537.1, USP3-AS1, CKLF-CMTM1, TECPR2, PLCXD1, CCNO, APOD, RPP38-DT, CSRP3, PIAS3, DLX1, SCRN2, TTTY15, DOT1L, ENSG00000270761, FARP2, ENSG00000268804, ENSG00000269763, C19orf47, EID1, TSR3, RNA5SP55, BIRC5,
FANCB, SETD4, SNORD36C, ENSG00000257875, HEATR5A, BUD13-DT, ENSG00000150526, AL512785.1, ENSG00000238225, IRAK3, CLDND1, CEP131, RNU6-854P, ACSM3, SNHG10, AC114284.1, SRSF1, RPL37A-DT, RIBC1, ENSG00000256633, MIR486-2, KIAA0232, AL513218.1, AC018616.1, LYAR,
ENSG00000260927, GLUL, VNN2, ZNF445, PDYN-AS1, NFE2L1, AP003419.3, ENSG00000269388, ENSG00000279908, ENSG00000258402, PELI1, ENSG00000268938, ENSG00000277142, RSPH6A, METTL25B, LINC00374, AC026471.4, SOX5, DTX3L, C8G, CR1L, FAM199X, LOC124900333, PRPF19, LINC00652,
PLA2G12A, ENSG00000245910, AL136131.3, SOS2, IFT27, CLTCL1, NKD1, ENSG00000233203, ENSG00000272442, RAC3, SPAG17, SNX33, C5orf22, WFDC2, ZNF485, THOC7, LIN28B-AS1, FLT1, HDHD2, AC021242.3, QTGAL, ENSG00000265469, GRTP1, NRM, PRDM14,
GZMA, RGS2, KBTBD11-OT1, COA8, PPIL1, ZNF780B, RN7SL605P, GMEB1, ENSG00000272931, COPS8, AL590422.1, AC105935.1, SKIL, DNAJC12, ZNF890P, SLC60A2, DEFB114, ENSG00000259589, ACAT2, WDR54, CFAP276, LPGAT1-AS1, ROM1, PEX16, CD22,
CTSB, SNORD14E, SREK1, ITPRID2, ENSG00000229520, STK10, AC020659.2, ZNF524, PCDHGB1, ADAMTS7P4, ENSG00000235044, RALGDS, ENSG00000267552, BAG3, LOC124900433, PROSER3, ABHD1, LINC01176, TTC22, RPL31P23, ENSG00000228952, POLRMT, LCT-AS1, SLITRK6, LINC01535,
TOR3A, TMUB1, LITAF, TPP2, MRPL15, PSMG1, SNORD16, ENSG00000279230, AC016735.1, CHLSN, RNU6-1010P, ENSG00000229349, RIPK2, ENSG00000255234, KNDC1, ENSG00000225864, LOC102724019, CFAP119, CDH17, B3GALT6, ENSG00000267716, EPB41L4A-AS3, FITM1, DLEU2, MAPK11,
SCRT2, SRRM2, TRAJ11, ALK, ENSG00000259586, TBC1D16, KHDRBS2-OT1, ENSG00000251361, ENSG00000274605, ENSG00000267484, ENSG00000266955, UBE2H, AC026124.2, NHLRC3, SLC5A9, CHL1, ENSG00000260170, MOSPD3, ENSG00000276107, ENSG00000255400, LINC00853, REEP6, COL16A1, RIN3, DVL3,
PPP3CB, TRPM7, ENSG00000256745, CCKAR, MIR1295A, IFNW1, MME, ZNF354A, AC007100.1, ENSG00000275254, ADAMTS10, FLT4, TAF10, LINC00648, EGFL7, RNU6-90P, ATP6V1G1, CENPN, ITM2C, NUFIP1, ASIC3, AC006483.2, ARPIN, GRIK5, DIXDC1,
EXOC1L, ERICH1, ENSG00000232135, COMMD10, ENSG00000243832, RAB33B, NLK, DCAF12L2, PSMD9, PNCK, METTL2A, COXFA4P3, ENSG00000252211, MAPK6-DT, FRMD8, CENPI, MAP3K5, MYO10, ENSG00000255293, ASPNAT, LOC100288637, RNU6-148P, SNORD65, TMEM33, CAP1P2,
CIRSR, H2BC8, KPNB1, PPP3R1, BMERB1, RPL23AP27, PLAGL2, RABAC1, ENSG00000271157, RPL5P12, BMAL1, LOC101928565, C1orf167, LIG1, ENSG00000280277, EIF4H, AC099508.1, PTP4A1P3, YBX3, MYEOV, OR13C3, FBXO6, WDCP, PPARGC1B, DCXR-DT,
PRR14L, RNY1P6, RNU4-1, AL133268.3, AL451085.1, SIX4, RNF144B, LOC105372348, ENSG00000237978, BET1L, TMEM129, AC106730.1, WDR46, RPLP0, RPS3AP9, AC100768.1, ANXA6, TSC22D4, SRP14-DT, MIR206, MAP3K19, PTCD3, TSPOAP1, ENSG00000242756, THEMIS,
MRC1, TIMM8B, PYCARD-AS1, MAPK6, HMGN1P31, ENSG00000279227, RPL21P25, ZC3H10, ENSG00000283342, KARS1, PEX2, ATP13A1, ZIC2, ELMOD2, PLXDC1, CREBZF, SEH1L, P3H2-AS1, AL365258.1, ENSG00000259784, FAM169A, RNF157-AS1, PNRC1-DT, DNAJC11, RNU6-1132P,
SMIM21, CELA3B, KRTAP9-2, KBTBD11-AS1, RNGTT, ADRA2B, ICE1, PTMA, ENSG00000234350, ENSG00000258689, TRBV5-7, PTP4A1, OXTR, MTURN, NHS, ENSG00000236176, AC009336.1, SYT12, SLC27A6, HMGXB4, FAM43B, CLCF1, DDX55, CFAP77, PARVB,
EGR3, PYM1, SPR, TSPYL2, MIR548H2, AC062032.1, BIRC3, UTP6, FAM120AOS, A2M, SLC35F2, KCNQ5-AS1, APOLTP, AP001596.1, UQCRC1, NOMO2, ENSG00000126861, ENSG00000283299, FAM181B, CANT1, ENSG00000214301, C17orf58, F2RL1, RPP25, SZT2,
TMEM39A, ENSG00000214144, ZBED4, UQCRB, PLA2G4E-AS1, PHLDA1-AS1, CACNA2D4, NHP2, COX6B2, LOC100129844, ABCC8, LONP2, RAB27B, Z99943.1, FAM86C1P, GNAO1-DT, ENSG00000137843, RPL32, BBOF1, ATG10, RC3H1, FAM47E-STBD1, PDE6B, ENSG00000279779, DNAJC13
